Set: negative regulation of cellular protein localization (GO:1903828)
Species: Caenorhabditis elegans
Database: WormEnrichr library GO Biological Process 2018
Set type: genes annotated to a Gene Ontology biological process

Genes (10):
- C30B5.2 (Vacuolar protein sorting-associated protein 55 homolog)
- wapl-1 (WAPL domain-containing protein;Wings apart-like protein homolog 1)
- vhp-1 (Tyrosine-protein phosphatase vhp-1;protein-tyrosine-phosphatase)
- szy-20 (SUZ domain-containing protein;Suppressor of zyg-1 protein 20)
- atx-2 (Ataxin-2 homolog;Sm domain-containing protein)
- daf-28 (uncharacterized protein)
- kgb-1 (GLH-binding kinase 1)
- lab-1 (Long arms of the bivalent protein 1)
- daf-2 (Insulin-like receptor subunit beta;Protein kinase domain-containing protein;receptor protein-tyrosine kinase)
- kpc-1 (Furin-like protease kpc-1)
